# Muscle Weakness

Organism: Rattus norvegicus
Source: Rat Genome Database disease ontology annotations
Evidence codes: ISO sequence orthology

A vague complaint of debility, fatigue, or exhaustion attributable to weakness of various muscles. The weakness can be characterized as subacute or chronic, often progressive, and is a manifestation of many muscle and neuromuscular diseases. (From Wyngaarden et al., Cecil Textbook of Medicine, 19th ed, p2251)

Genes annotated directly (159):
- Chrnd (cholinergic receptor nicotinic delta subunit): ISO from ClinVar PMID:25741868
- Acta1: ISO from ClinVar PMID:10508519
- Dync1h1 (dynein cytoplasmic 1 heavy chain 1): ISO from ClinVar PMID:25741868
- Atp7a: ISO from ClinVar PMID:25741868
- Dnajb6: ISO from ClinVar PMID:25741868
- Gabrg2: ISO from ClinVar PMID:11326275
- Fa2h: ISO from ClinVar PMID:15337768
- Slc5a2: ISO from ClinVar PMID:14569097
- Otog: ISO from ClinVar PMID:25741868
- Ttn: ISO from CTD PMID:17444505; ISO from ClinVar PMID:23396983
- Rp1 (RP1, axonemal microtubule associated): ISO from ClinVar PMID:11527933
- mt-Co2: ISO from ClinVar PMID:25741868
- Des: ISO from ClinVar PMID:25741868
- Col12a1: ISO from ClinVar PMID:16199547
- Kcnj11: ISO from ClinVar PMID:25741868
- Mme: ISO from ClinVar PMID:25741868
- Afg2a (AAA ATPase AFG2A): ISO from ClinVar PMID:25741868
- Setd5: ISO from ClinVar PMID:25741868
- Fdxr: ISO from ClinVar PMID:25741868
- Trpv4: ISO from ClinVar PMID:10463355
- Cacna1s: ISO from ClinVar PMID:25741868
- Scn11a: ISO from ClinVar PMID:25741868
- Myot (myotilin): ISO from CTD PMID:15111675
- Tubb4a: ISO from ClinVar PMID:22791712
- Mpz: ISO from ClinVar PMID:10071056
- Col6a3: ISO from ClinVar PMID:15689448
- Ptpn11: ISO from ClinVar PMID:11704759
- Vcp: ISO from ClinVar PMID:25741868; ISO from CTD PMID:25884947
- Acads (acyl-CoA dehydrogenase short chain): ISO from ClinVar PMID:25741868
- Bicd2: ISO from ClinVar PMID:23664116
- Pyroxd1: ISO from ClinVar PMID:25741868
- Lama2: ISO from ClinVar PMID:25741868
- Qrich1: ISO from ClinVar PMID:25741868
- Kcna1: ISO from ClinVar PMID:23349320
- Rnf213: ISO from ClinVar PMID:25741868
- Col6a1: ISO from ClinVar PMID:11707460
- Palb2: ISO from ClinVar PMID:25741868
- Kcnq2: ISO from ClinVar PMID:25741868
- Csf3: ISO from CTD PMID:8622042
- Cic (capicua transcriptional repressor): ISO from ClinVar PMID:25741868
- Cbl: ISO from ClinVar PMID:19620960
- Morc2: ISO from ClinVar PMID:25741868
- Eif2s3: ISO from ClinVar PMID:25741868
- Eya1: ISO from ClinVar PMID:17576681
- Sbf1: ISO from ClinVar PMID:17576681
- Abca4: ISO from ClinVar PMID:11017087
- Pura (purine rich element binding protein A): ISO from ClinVar PMID:25741868
- mt-Atp6: ISO from ClinVar PMID:19626676
- Slc12a1: ISO from ClinVar PMID:19096086
- Rorb: ISO from ClinVar PMID:25741868
- Tnfrsf1a: ISO PMID:21097524
- Surf1: ISO from ClinVar PMID:17576681
- Nsd2: ISO from ClinVar PMID:25741868
- Magel2: ISO from ClinVar PMID:27195816
- Ppp1r10: ISO from ClinVar PMID:25741868
- Grin2b: ISO from ClinVar PMID:25741868
- Gan: ISO from ClinVar PMID:17587580
- Col6a2 (collagen type VI alpha 2 chain): ISO from ClinVar PMID:11381124
- Nrxn2: ISO from ClinVar PMID:25741868
- Fkrp: ISO from CTD PMID:29571322
- Actn2: ISO from ClinVar PMID:25741868
- Gars1: ISO from ClinVar PMID:17101916
- Sptbn4: ISO from ClinVar PMID:28540413
- Lrp2: ISO from ClinVar PMID:24406863
- Kif1a: ISO from ClinVar PMID:21820098
- Agtpbp1: ISO from ClinVar PMID:25741868
- Stxbp1: ISO from ClinVar PMID:20887364
- Pdha1: ISO from ClinVar PMID:25741868
- Rps6ka3: ISO from ClinVar PMID:16879200
- Ppp2r5c: ISO from ClinVar PMID:25741868
- Ocrl: ISO from ClinVar PMID:25741868
- Spop: ISO from ClinVar PMID:25741868
- Csf2: ISO from CTD PMID:8622042
- Ctr9: ISO from ClinVar PMID:25741868
- Actl6b: ISO from ClinVar PMID:25741868
- Myh7: ISO from ClinVar PMID:20474083
- Tpm2: ISO from ClinVar PMID:22832343
- Vps13d (vacuolar protein sorting 13 homolog D): ISO from ClinVar PMID:25741868
- Lrsam1: ISO from ClinVar PMID:25741868
- Pla2g6: ISO from ClinVar PMID:25741868
- Dars2: ISO from ClinVar PMID:25741868
- Cc2d2a: ISO from ClinVar PMID:16199547
- Atp5po: ISO from ClinVar PMID:25741868
- Fhl1: ISO from ClinVar PMID:25741868
- Ppp2r5d: ISO from ClinVar PMID:19344873
- Ahcy: ISO from ClinVar PMID:19177456
- Neb: ISO from ClinVar PMID:24033266
- Myo9b: ISO from ClinVar PMID:25741868
- Chd7: ISO from ClinVar PMID:25741868
- Pten: ISO from ClinVar PMID:21828076
- Camkmt: ISO from CTD PMID:26247364
- Mefv: ISO from ClinVar PMID:22995991
- Lmna: ISO from ClinVar PMID:25741868
- Pigg: ISO from ClinVar PMID:25741868
- Acox1: ISO from ClinVar PMID:25741868
- Ski: ISO from ClinVar PMID:25741868
- Ryr1: ISO from ClinVar PMID:17033962
- Kcnq3: ISO from ClinVar PMID:28492532
- Ano5: ISO from ClinVar PMID:28492532
- Arid1b: ISO from ClinVar PMID:23815551
- Ampd1: ISO from CTD PMID:10996775
- Atp1a3: ISO from ClinVar PMID:15260953
- Dysf: ISO from ClinVar PMID:16100712
- Sod1: ISO from CTD PMID:29434186
- Kmt2e (lysine methyltransferase 2E): ISO from ClinVar PMID:25741868
- Hnrnpa1: ISO from ClinVar PMID:25741868
- Col4a1: ISO from ClinVar PMID:17078022
- Cfl2: ISO from ClinVar PMID:28492532
- Kbtbd13: ISO from ClinVar PMID:25741868
- Smchd1: ISO from ClinVar PMID:23143600
- Slc2a1: ISO from ClinVar PMID:25741868
- Rtn2: ISO from ClinVar PMID:25741868
- Slc38a8: ISO from ClinVar PMID:25741868
- Brf1: ISO from ClinVar PMID:25561519
- Hbb-b1: ISO from ClinVar PMID:14576320
- Slc25a4: ISO from ClinVar PMID:25741868
- Gmppb: ISO from ClinVar PMID:23768512
- Ankrd11: ISO from ClinVar PMID:21782149
- Sart3: ISO from ClinVar PMID:37296101
- Wars1: ISO from ClinVar PMID:25741868
- Afg3l2: ISO from ClinVar PMID:20725928
- Kmt2a: ISO from ClinVar PMID:25741868
- Alpl (alkaline phosphatase, biomineralization associated): ISO from ClinVar PMID:10679946
- Syne1: ISO from ClinVar PMID:25741868
- Asah1: ISO from ClinVar PMID:25741868
- Rab5b: ISO from ClinVar PMID:25741868
- Cyc1: ISO from ClinVar PMID:28492532
- Hibch: ISO from ClinVar PMID:17160907
- Mfn2: ISO from ClinVar PMID:25741868
- Scn4a: ISO from ClinVar PMID:25741868
- Dnm2: ISO from ClinVar PMID:16227997
- Polr3a (RNA polymerase III subunit A): ISO from ClinVar PMID:21855841
- Tbcd: ISO from CTD PMID:27666374
- Med12: ISO from ClinVar PMID:28492532
- Opa1: ISO from ClinVar PMID:12036970
- Irf2bpl: ISO from ClinVar PMID:25741868
- Sacs: ISO from ClinVar PMID:18465152
- Dok7: ISO from ClinVar PMID:16794080
- Foxg1: ISO from ClinVar PMID:1356269
- Tnxb: ISO from ClinVar PMID:24088041
- Cacna1a: ISO from ClinVar PMID:19344873
- Dnmt1: ISO from ClinVar PMID:17576681
- Alg2: ISO from ClinVar PMID:25741868
- Tardbp: ISO from ClinVar PMID:18802454
- Spart: ISO from ClinVar PMID:18413476
- Selenon: ISO from ClinVar PMID:12192640
- Capn3: ISO from ClinVar PMID:25741868
- Evi5: ISO from ClinVar PMID:25741868
- Hmgcs2: ISO from ClinVar PMID:25741868
- Lmx1b: ISO from ClinVar PMID:25741868
- Gnas: ISO from ClinVar PMID:11784876
- Pfkm: ISO from ClinVar PMID:17576681
- Gria3 (glutamate ionotropic receptor AMPA type subunit 3): ISO from ClinVar PMID:20716669
- Clcn1: ISO from ClinVar PMID:25741868
- Dmd: ISO from ClinVar PMID:16770791; ISO from CTD PMID:26930420
- Gyg1: ISO from ClinVar PMID:17576681; ISO from CTD PMID:20357282
- Ube3a: ISO from ClinVar PMID:25212744
- Gbe1: ISO from ClinVar PMID:25741868
- Pmp22 (peripheral myelin protein 22): ISO from ClinVar PMID:10399754; ISO from CTD PMID:12427913

Genes annotated directly: ISO from ClinVar (35):
- Megf10 (multiple EGF-like domains 10)
- Sox11 (SRY-box transcription factor 11)
- Hecw2 (HECT, C2 and WW domain containing E3 ubiquitin protein ligase 2)
- Stag2 (STAG2 cohesin complex component)
- Pmpcb (peptidase, mitochondrial processing subunit beta)
- Kdm5b (lysine demethylase 5B)
- Zbtb20 (zinc finger and BTB domain containing 20)
- Phf8 (PHD finger protein 8)
- Usp9x (ubiquitin specific peptidase 9, X-linked)
- Ihh (Indian hedgehog signaling molecule)
- Rac1 (Rac family small GTPase 1)
- Gdi1 (GDP dissociation inhibitor 1)
- Rttn (rotatin)
- mt-Co1 (cytochrome c oxidase I, mitochondrial)
- Camk2b (calcium/calmodulin-dependent protein kinase II beta)
- Arx (aristaless related homeobox)
- Actb (actin, beta)
- Asxl3 (ASXL transcriptional regulator 3)
- Syt2 (synaptotagmin 2)
- Fitm2 (fat storage-inducing transmembrane protein 2)
- Nhs (NHS actin remodeling regulator)
- Trrap (transformation/transcription domain-associated protein)
- Washc5 (WASH complex subunit 5)
- Flnc (filamin C)
- Coq8b (coenzyme Q8B)
- Kansl1 (KAT8 regulatory NSL complex subunit 1)
- Clcn4 (Cl-/H+ antiporter 4)
- Gpd1 (glycerol-3-phosphate dehydrogenase 1)
- Scyl1 (SCY1 like pseudokinase 1)
- Pogz (pogo transposable element derived with ZNF domain)
- Kat6a (lysine acetyltransferase 6A)
- Maf (MAF bZIP transcription factor)
- Atp13a2 (ATPase cation transporting 13A2)
- Fus (Fus RNA binding protein)
- Puf60 (poly-U binding splicing factor 60)

Further genes annotated to more specific terms (21):
- Acad9 (acyl-CoA dehydrogenase family, member 9)
- Coq7 (coenzyme Q7, hydroxylase)
- Coq9 (coenzyme Q9)
- Coq8a (coenzyme Q8A)
- Cplane1 (ciliogenesis and planar polarity effector complex subunit 1)
- Rbck1 (RANBP2-type and C3HC4-type zinc finger containing 1)
- Aptx (aprataxin)
- Micu1 (mitochondrial calcium uptake 1)
- Pdss2 (decaprenyl diphosphate synthase subunit 2)
- Cep290 (centrosomal protein 290)
- Coq5 (coenzyme Q5, methyltransferase)
- Pdss1 (decaprenyl diphosphate synthase subunit 1)
- Naa80 (N(alpha)-acetyltransferase 80, NatH catalytic subunit)
- Mybpc3 (myosin binding protein C3)
- Pex6 (peroxisomal biogenesis factor 6)
- Tsc2 (TSC complex subunit 2)
- Coq2 (coenzyme Q2, polyprenyltransferase)
- Coq6 (coenzyme Q6 monooxygenase)
- Ppargc1a (PPARG coactivator 1 alpha)
- Trdn (triadin)
- Coq4 (coenzyme Q4)

Identifier: DOID:9005532
Synonyms: Muscle Weaknesses; Muscular Weakness; Muscular Weaknesses
Parent terms: is a muscular disease; is a Neuromuscular Manifestations; is a Pathologic Processes
Child terms with annotated genes: coenzyme Q10 deficiency disease (12); catecholaminergic polymorphic ventricular tachycardia 5 (1); auroneurodental syndrome (1); myopathy with extrapyramidal signs (1); nuclear type mitochondrial complex I deficiency 20 (6); Polyglucosan Body Myopathy 2 (1); Polyglucosan Body Myopathy 1 with or without Immunodeficiency (1)
